microRNA set: vesicle cargo loading
Species: Homo sapiens
Database: miEAA, miRPathDB GO Biological process mature

microRNAs (11):
hsa-miR-200c-3p, hsa-miR-17-3p, hsa-miR-3158-5p, hsa-miR-429, hsa-miR-30e-5p, hsa-miR-30b-5p, hsa-miR-200b-3p, hsa-miR-1184, hsa-miR-30c-5p, hsa-miR-30d-5p, hsa-miR-30a-5p
